aorta development (GO:0035904)
Rattus norvegicus, miEAA, GO Annotations indirect mature

microRNAs (1):
- rno-miR-29b-3p
